Phenotype: Broad toe
Species: Homo sapiens
Database: Human Phenotype Ontology gene annotations
Description: Visible increase in width of the non-hallux digit without an increase in the dorso-ventral dimension.
Identifier: HP:0001837
Synonyms: Wide toe
Parent terms: is a Abnormal toe morphology
Child terms with annotated genes: Broad hallux (87); Broad 2nd toe (3)

Genes with this phenotype in their diseases (16):
- ROR2 (ROR family WNT receptor 2): autosomal recessive Robinow syndrome (OMIM:268310)
- WNT5A (Wnt family member 5A): autosomal dominant Robinow syndrome 1 (OMIM:180700)
- IFT122 (intraflagellar transport 122): cranioectodermal dysplasia 1 (OMIM:218330)
- FGFR3 (fibroblast growth factor receptor 3): Saethre-Chotzen syndrome (ORPHA:794, occasional)
- KDM6B (lysine demethylase 6B): neurodevelopmental disorder with coarse facies and mild distal skeletal abnormalities (OMIM:618505, 3/3)
- TWIST1 (twist family bHLH transcription factor 1): Saethre-Chotzen syndrome (ORPHA:794, occasional)
- GPC3 (glypican 3): Simpson-Golabi-Behmel syndrome type 1 (OMIM:312870)
- ZMYM2 (zinc finger MYM-type containing 2): neurodevelopmental-craniofacial syndrome with variable renal and cardiac abnormalities (OMIM:619522, 1/19)
- PRKG2 (protein kinase cGMP-dependent 2): acromesomelic dysplasia 4 (OMIM:619636, 1/1)
- DVL1 (dishevelled segment polarity protein 1): autosomal dominant Robinow syndrome 1 (OMIM:180700)
- POGZ (pogo transposable element derived with ZNF domain): intellectual disability-microcephaly-strabismus-behavioral abnormalities syndrome (OMIM:616364, 9/19)
- FGFR2 (fibroblast growth factor receptor 2): Saethre-Chotzen syndrome (ORPHA:794, occasional)
- HPGD (15-hydroxyprostaglandin dehydrogenase): Isolated nail clubbing (ORPHA:217059, frequent)
- MED12 (mediator complex subunit 12): FG syndrome type 1 (ORPHA:93932, frequent)
- GLI3 (GLI family zinc finger 3): Pallister-Hall syndrome (ORPHA:672, occasional)
- TBCK (TBC1 domain containing kinase): TBCK-related encephalopathy-severe hypotonia-craniofacial dysmorphism syndrome (ORPHA:488632, very rare); hypotonia, infantile, with psychomotor retardation and characteristic facies 3 (OMIM:616900, 1/13)

Further genes annotated to more specific terms (83):
- ABCC9 (ATP binding cassette subfamily C member 9)
- ACAN (aggrecan)
- ADNP (activity dependent neuroprotector homeobox)
- ALDH6A1 (aldehyde dehydrogenase 6 family member A1)
- ASPH (aspartate beta-hydroxylase)
- ATXN7L3 (ataxin 7 like 3)
- BCOR (BCL6 corepressor)
- BMP2 (bone morphogenetic protein 2)
- BMPR1B (bone morphogenetic protein receptor type 1B)
- BPTF (bromodomain PHD finger transcription factor)
- C2CD3 (C2 domain containing 3 centriole elongation regulator)
- CACHD1 (cache domain containing 1)
- CCDC22 (CCC complex scaffolding subunit CCDC22)
- CDK10 (cyclin dependent kinase 10)
- CEP295 (centrosomal protein 295)
- CHST11 (carbohydrate sulfotransferase 11)
- COL2A1 (collagen type II alpha 1 chain)
- CREBBP (CREB binding lysine acetyltransferase)
- CSNK2A1 (casein kinase 2 alpha 1)
- DLX5 (distal-less homeobox 5)
- DNM1L (dynamin 1L)
- EBP (EBP cholestenol delta-isomerase)
- EFNB1 (ephrin B1)
- EP300 (EP300 lysine acetyltransferase)
- FGF9 (fibroblast growth factor 9)
- FGFR1 (fibroblast growth factor receptor 1)
- FLNA (filamin A)
- GATA6 (GATA binding protein 6)
- GDF5 (growth differentiation factor 5)
- GJA5 (gap junction protein alpha 5)
- GJA8 (gap junction protein alpha 8)
- GPC4 (glypican 4)
- HIVEP2 (HIVEP zinc finger 2)
- HNRNPR (heterogeneous nuclear ribonucleoprotein R)
- HOXA13 (homeobox A13)
- HOXD13 (homeobox D13)
- HYAL2 (hyaluronidase 2)
- IL11RA (interleukin 11 receptor subunit alpha)
- KCNH1 (potassium voltage-gated channel subfamily H member 1)
- KIAA0753 (KIAA0753)
- KMT2B (lysine methyltransferase 2B)
- KMT2D (lysine methyltransferase 2D)
- LBR (lamin B receptor)
- LRP4 (LDL receptor related protein 4)
- MARK2 (microtubule affinity regulating kinase 2)
- MEIS2 (Meis homeobox 2)
- NAA10 (N-alpha-acetyltransferase 10, NatA catalytic subunit)
- NBAS (NBAS subunit of NRZ tethering complex)
- NEK1 (NIMA related kinase 1)
- NKX2-5 (NK2 homeobox 5)
- NKX2-6 (NK2 homeobox 6)
- NOG (noggin)
- NPR2 (natriuretic peptide receptor 2)
- NXN (nucleoredoxin)
- PDE4D (phosphodiesterase 4D)
- PIGL (phosphatidylinositol glycan anchor biosynthesis class L)
- PIGO (phosphatidylinositol glycan anchor biosynthesis class O)
- PPP2R1A (protein phosphatase 2 scaffold subunit Aalpha)
- PUF60 (poly(U) binding splicing factor 60)
- PYCR2 (pyrroline-5-carboxylate reductase 2)
- RHOA (ras homolog family member A)
- RNU5B-1 (RNA, U5B small nuclear 1)
- SATB2 (SATB homeobox 2)
- SCNM1 (sodium channel modifier 1)
- SETBP1 (SET binding protein 1)
- SF3B4 (splicing factor 3b subunit 4)
- SIAH1 (siah E3 ubiquitin protein ligase 1)
- SLC13A1 (solute carrier family 13 member 1)
- SLC6A1 (solute carrier family 6 member 1)
- SLC6A11 (solute carrier family 6 member 11)
- SMARCA2 (SWI/SNF related BAF chromatin remodeling complex subunit ATPase 2)
- SMC1A (structural maintenance of chromosomes 1A)
- SUMF1 (sulfatase modifying factor 1)
- TAF6 (TATA-box binding protein associated factor 6)
- TBX1 (T-box transcription factor 1)
- TNNT3 (troponin T3, fast skeletal type)
- TRPM3 (transient receptor potential cation channel subfamily M member 3)
- UBAP2L (ubiquitin associated protein 2 like)
- UBE2A (ubiquitin conjugating enzyme E2 A)
- USP9X (ubiquitin specific peptidase 9 X-linked)
- WDPCP (WD repeat containing planar cell polarity effector)
- ZEB2 (zinc finger E-box binding homeobox 2)
- ZMIZ1 (zinc finger MIZ-type containing 1)
